Organism: Bos taurus
Source: Gene Ontology annotations
Aspect: biological process
Evidence codes: IBA biological aspect of ancestor; IEA electronic annotation

Genes annotated directly (1):
- SLC13A5 (solute carrier family 13 member 5): involved in, IBA; IEA

Further genes annotated to more specific terms (3):
SLC25A1 SLC16A1 SLC13A2

GO term: succinate transport
The directed movement of succinate, the dianion of ethane dicarboxylic acid, into, out of or within a cell, or between cells, by means of some agent such as a transporter or pore.
Identifier: GO:0015744
Parent terms: is a C4-dicarboxylate transport
Child terms with annotated genes: succinate transmembrane transport (4)
